LINC02812
Homo sapiens, Enrichr library lncHUB lncRNA Co-Expression

Set type: genes whose expression correlates most with the named gene across public RNA-seq samples
Resource: https://amp.pharm.mssm.edu/lnchub/

Genes (100):
- INPP5D (inositol polyphosphate-5-phosphatase D)
- BIN2 (bridging integrator 2)
- CIITA (class II major histocompatibility complex transactivator)
- RAC2 (Rac family small GTPase 2)
- CCR2 (C-C motif chemokine receptor 2)
- RGS19 (regulator of G protein signaling 19)
- LAPTM5 (lysosomal protein transmembrane 5)
- MYO1F (myosin IF)
- ICAM3 (intercellular adhesion molecule 3)
- SP140 (SP140 nuclear body protein)
- NCF4 (neutrophil cytosolic factor 4)
- FGD2 (FYVE, RhoGEF and PH domain containing 2)
- CFP (complement factor properdin)
- IL12RB1 (interleukin 12 receptor subunit beta 1)
- ACAP1 (ArfGAP with coiled-coil, ankyrin repeat and PH domains 1)
- IL10RA (interleukin 10 receptor subunit alpha)
- PTPN6 (protein tyrosine phosphatase non-receptor type 6)
- TRAF3IP3 (TRAF3 interacting protein 3)
- RCSD1 (RCSD domain containing 1)
- TLR8 (toll like receptor 8)
- LCP1 (lymphocyte cytosolic protein 1)
- WAS (WASP actin nucleation promoting factor)
- SCIMP (SLP adaptor and CSK interacting membrane protein)
- HCLS1 (hematopoietic cell-specific Lyn substrate 1)
- CD48 (CD48 molecule)
- VAV1 (vav guanine nucleotide exchange factor 1)
- TIPE2 (TNF alpha induced protein 8 like 2)
- LAT2 (linker for activation of T cells family member 2)
- MPEG1 (macrophage expressed 1)
- FCRL5 (Fc receptor like 5)
- SMAP2 (small ArfGAP2)
- BLK (BLK proto-oncogene, Src family tyrosine kinase)
- MOB3A (MOB kinase activator 3A)
- CLEC4C (C-type lectin domain family 4 member C)
- S1PR4 (sphingosine-1-phosphate receptor 4)
- CYTH4 (cytohesin 4)
- POU2F2 (POU class 2 homeobox 2)
- SASH3 (SAM and SH3 domain containing 3)
- NIBAN3 (niban apoptosis regulator 3)
- GMIP (GEM interacting protein)
- MAP4K1 (mitogen-activated protein kinase kinase kinase kinase 1)
- FERMT3 (FERM domain containing kindlin 3)
- MEFV (MEFV innate immunity regulator, pyrin)
- IKZF1 (IKAROS family zinc finger 1)
- LPXN (leupaxin)
- ITGAL (integrin subunit alpha L)
- CD79A (CD79a molecule)
- MNDA (myeloid cell nuclear differentiation antigen)
- ARHGAP30 (Rho GTPase activating protein 30)
- ITGAX (integrin subunit alpha X)
- LILRA1 (leukocyte immunoglobulin like receptor A1)
- CD37 (CD37 molecule)
- NCKAP1L (NCK associated protein 1 like)
- LYL1 (LYL1 basic helix-loop-helix family member)
- SLAMF6 (SLAM family member 6)
- NCF1 (neutrophil cytosolic factor 1)
- RASAL3 (RAS protein activator like 3)
- CD180 (CD180 molecule)
- KLHL6 (kelch like family member 6)
- IL16 (interleukin 16)
- IL21R (interleukin 21 receptor)
- FMNL1 (formin like 1)
- TLR9 (toll like receptor 9)
- PLEK (pleckstrin)
- PAX5 (paired box 5)
- RIPOR2 (RHO family interacting cell polarization regulator 2)
- ARHGAP25 (Rho GTPase activating protein 25)
- LY9 (lymphocyte antigen 9)
- P2RX5 (purinergic receptor P2X 5)
- CYBB (cytochrome b-245 beta chain)
- AKNA (AT-hook transcription factor)
- GAPT (GRB2 binding adaptor protein, transmembrane)
- PTPRC (protein tyrosine phosphatase receptor type C)
- EVI2B (ecotropic viral integration site 2B)
- CLEC17A (C-type lectin domain containing 17A)
- WDFY4 (WDFY family member 4)
- ARHGAP9 (Rho GTPase activating protein 9)
- TAGAP (T cell activation RhoGTPase activating protein)
- GPSM3 (G protein signaling modulator 3)
- DOCK2 (dedicator of cytokinesis 2)
- TNFRSF13C (TNF receptor superfamily member 13C)
- CORO1A (coronin 1A)
- JAK3 (Janus kinase 3)
- LILRB1 (leukocyte immunoglobulin like receptor B1)
- CNR2 (cannabinoid receptor 2)
- DOK3 (docking protein 3)
- CD19 (CD19 molecule)
- PIK3CG (phosphatidylinositol-4,5-bisphosphate 3-kinase catalytic subunit gamma)
- SNX20 (sorting nexin 20)
- CD53 (CD53 molecule)
- HVCN1 (hydrogen voltage gated channel 1)
- PTPRCAP (protein tyrosine phosphatase receptor type C associated protein)
- PARP15 (poly(ADP-ribose) polymerase family member 15)
- MS4A1 (membrane spanning 4-domains A1)
- ZC3H12D (zinc finger CCCH-type containing 12D)
- CLECL1 (C-type lectin like 1)
- IRF8 (interferon regulatory factor 8)
- LIMD2 (LIM domain containing 2)
- BTK (Bruton tyrosine kinase)
- FGR (FGR proto-oncogene, Src family tyrosine kinase)
